Organism: Mus musculus
Source: miEAA, NPInter mature

microRNAs (3):
mmu-miR-361-5p, mmu-miR-544-5p, mmu-miR-668-3p

microRNA set: NONMMUG034324
